# Parathyroid hyperplasia

Organism: Homo sapiens
Source: Human Phenotype Ontology gene annotations

Hyperplasia of the parathyroid gland.

Genes with this phenotype in their diseases (8):
- CDKN1B (cyclin dependent kinase inhibitor 1B): Multiple endocrine neoplasia type 1 (ORPHA:652, very frequent); Multiple endocrine neoplasia type 4 (ORPHA:276152, very frequent)
- CDKN2B (cyclin dependent kinase inhibitor 2B): Multiple endocrine neoplasia type 1 (ORPHA:652, very frequent)
- IFNG (interferon gamma): Tuberous sclerosis complex (ORPHA:805, very rare)
- KL (klotho): tumoral calcinosis, hyperphosphatemic, familial, 3 (OMIM:617994, 1/1)
- MEN1 (menin 1): Multiple endocrine neoplasia type 1 (ORPHA:652, very frequent)
- RET (ret proto-oncogene): multiple endocrine neoplasia type 2B (OMIM:162300)
- TSC1 (TSC complex subunit 1): Tuberous sclerosis complex (ORPHA:805, very rare)
- TSC2 (TSC complex subunit 2): Tuberous sclerosis complex (ORPHA:805, very rare)

Identifier: HP:0008208
Synonyms: Enlarged parathyroid glands
Parent terms: is a Abnormal parathyroid morphology
